# impaired adaptive thermogenesis

Organism: Mus musculus
Source: Mouse Genome Informatics, Mammalian Phenotype annotations of single-gene genotypes

inability or reduced ability to produce heat in response to short term environmental changes, such as stress, diet or reduced temperature, often resulting in metabolic inefficiency or death

Genes whose perturbation gives this phenotype (61):
- Acad8 (acyl-Coenzyme A dehydrogenase family, member 8): Acad8<m1Ytc>/Acad8<m1Ytc> PMID:21659959
- Acadm (acyl-Coenzyme A dehydrogenase, medium chain): Acadm<tm1Uab>/Acadm<tm1Uab> PMID:16121256
- Acadvl (acyl-Coenzyme A dehydrogenase, very long chain): Acadvl<tm1Vje>/Acadvl<tm1Vje> PMID:15025677; Acadvl<tm1Vje>/Acadvl<tm1Vje> PMID:16199475
- Acss1 (acyl-CoA synthetase short-chain family member 1): Acss1<tm1Jsak>/Acss1<tm1Jsak> PMID:19187775
- Adcyap1 (adenylate cyclase activating polypeptide 1): Adcyap1<tm1Nms>/Adcyap1<tm1Nms> PMID:12239106
- Adipor1 (adiponectin receptor 1): Adipor1<tm1Dgen>/Adipor1<tm1Dgen> PMID:24531262
- Adipor2 (adiponectin receptor 2): Adipor2<tm1Dgen>/Adipor2<tm1Dgen> PMID:24531262
- Adora2b (adenosine A2b receptor): Adora2b<tm1Till>/Adora2b<tm1Till> PMID:17200408
- Agrp (agouti related neuropeptide): Agrp<tm1Sqn>/Agrp<tm1Sqn> PMID:17097059
- alp (alopecia, recessive): alp/alp PMID:22896273
- C2cd5 (C2 calcium-dependent domain containing 5): C2cd5<Gt(IST12020E4)Tigm>/C2cd5<Gt(IST12020E4)Tigm> PMID:29378832
- Cav1 (caveolin 1, caveolae protein): Cav1<tm1Mls>/Cav1<tm1Mls> PMID:15734843
- Cd36 (CD36 molecule): Cd36<tm1Mfe>/Cd36<tm1Mfe> PMID:25596128
- Cebpb (CCAAT/enhancer binding protein beta): Cebpb<tm1Vpo>/Cebpb<tm1Vpo> PMID:15762841
- Ces1g (carboxylesterase 1G): Ces1g<tm1Reli>/Ces1g<tm1Reli> PMID:22806626
- Cidec (cell death-inducing DFFA-like effector c): Cidec<tm1Pli>/Cidec<tm1Pli> PMID:18682832
- Cox7a2l (cytochrome c oxidase subunit 7A2 like): Cox7a2l<Gt(OST241316)Lex>/Cox7a2l<Gt(OST241316)Lex> PMID:23857330
- Cpe (carboxypeptidase E): Cpe<fat>/Cpe<fat> PMID:12270926
- Cpt1b (carnitine palmitoyltransferase 1b, muscle): Cpt1b<tm1You>/Cpt1b<+> PMID:18023382
- Cspg4 (chondroitin sulfate proteoglycan 4): Cspg4<tm1Wbst>/Cspg4<tm1Wbst> PMID:22295099
- Ddc (dopa decarboxylase): Ddc<tm1Umon>/Ddc<tm1Umon> PMID:28973165
- Decr1 (2,4-dienoyl CoA reductase 1, mitochondrial): Decr1<tm1Jkh>/Decr1<tm1Jkh> PMID:19578400
- Dio2 (deiodinase, iodothyronine, type II): Dio2<tm1Vag>/Dio2<tm1Vag> PMID:11696583
- Edn2 (endothelin 2): Edn2<tm1Ywa>/Edn2<tm1Ywa> PMID:23676500
- Esrra (estrogen related receptor, alpha): Esrra<tm1Vgi>/Esrra<tm1Vgi> PMID:17229846
- Fabp3 (fatty acid binding protein 3, muscle and heart): Fabp3<Gt(XE705)Byg>/Fabp3<Gt(XE705)Byg> PMID:21044951
- Ffar4 (free fatty acid receptor 4): Ffar4<tm1(KOMP)Vlcg>/Ffar4<tm1(KOMP)Vlcg> PMID:27853148
- Fgf21 (fibroblast growth factor 21): Fgf21<tm1Emf>/Fgf21<tm1Emf> PMID:22302939
- Gadd45g (growth arrest and DNA-damage-inducible 45 gamma): Gadd45g<tm1Flv>/Gadd45g<tm1Flv> PMID:25071184
- Ghrl (ghrelin): Ghrl<tm1Rgs>/Ghrl<tm1Rgs> PMID:19666521
- Gpd2 (glycerol phosphate dehydrogenase 2, mitochondrial): Gpd2<tm1Tka>/Gpd2<tm1Tka> PMID:12960027
- Hilpda (hypoxia inducible lipid droplet associated): Hilpda<tm1Xen>/Hilpda<tm1Xen> PMID:28739822
- Il10 (interleukin 10): Il10<tm1Cgn>/Il10<tm1Cgn> PMID:11353686
- Kcnab2 (potassium voltage-gated channel, shaker-related subfamily, beta member 2): Kcnab2<tm1Kmc>/Kcnab2<tm1Kmc> PMID:15720404
- Kdm3a (lysine (K)-specific demethylase 3A): Kdm3a<tm1.1Yzha>/Kdm3a<tm1.1Yzha> PMID:19194461; Kdm3a<tm1.1Jsak>/Kdm3a<tm1.1Jsak> PMID:19624751
- Lcn2 (lipocalin 2): Lcn2<tm1Aade>/Lcn2<tm1Aade> PMID:20332347
- Lep (leptin): Lep<ob>/Lep<ob> PMID:6393185
- Lepr (leptin receptor): Lepr<db>/Lepr<db> PMID:15070774; Lepr<tm1Chua>/Lepr<tm1Chua> PMID:15389315; Lepr<tm1.2Chua>/Lepr<tm1.2Chua> PMID:15389315; 3 more
- Letmd1 (LETM1 domain containing 1): Letmd1<em1Mbp>/Letmd1<em1Mbp> PMID:34910916
- Mc5r (melanocortin 5 receptor): Mc5r<tm1Cone>/Mc5r<tm1Cone> PMID:9413988
- Mcrip2 (MAPK regulated corepressor interacting protein 2): Mcrip2<em1Eno>/Mcrip2<em1Eno> PMID:34088848
- Ncoa3 (nuclear receptor coactivator 3): Ncoa3<tm1.1Bwo>/Ncoa3<tm1.1Bwo> PMID:20534466; Ncoa3<tm1Jxu>/Ncoa3<tm1Jxu> PMID:17349961
- Nmu (neuromedin U): Nmu<tm1Mko>/Nmu<tm1Mko> PMID:15448684
- Opn3 (opsin 3): Opn3<tm2b(EUCOMM)Wtsi>/Opn3<tm2b(EUCOMM)Wtsi> PMID:31968245; Opn3<em2Lan>/Opn3<em2Lan> PMID:31968245
- Plac8 (placenta-specific 8): Plac8<tm1Bhk>/Plac8<tm1Bhk> PMID:21982742
- Plin1 (perilipin 1): Plin1<tm1Chan>/Plin1<tm1Chan> PMID:11101849
- Pnpla2 (patatin-like phospholipase domain containing 2): Pnpla2<tm1Rze>/Pnpla2<tm1Rze> PMID:16675698
- Pnpla8 (patatin-like phospholipase domain containing 8): Pnpla8<tm1Rigr>/Pnpla8<tm1Rigr> PMID:17923475
- Ppara (peroxisome proliferator activated receptor alpha): Ppara<tm1Gonz>/Ppara<tm1Gonz> PMID:21641555
- Ppargc1a (peroxisome proliferative activated receptor, gamma, coactivator 1 alpha): Ppargc1a<tm1Brsp>/Ppargc1a<tm1Brsp> PMID:15454086; Ppargc1a<tm1Dpk>/Ppargc1a<tm1Dpk> PMID:15760270
- Ppargc1b (peroxisome proliferative activated receptor, gamma, coactivator 1 beta): Ppargc1b<tm1.1Rev>/Ppargc1b<tm1.1Rev> PMID:17360356; Ppargc1b<tm1.1Dpk>/Ppargc1b<tm1.1Dpk> PMID:18628400
- Runx2 (runt related transcription factor 2): Runx2<tm1Kish>/Runx2<+> PMID:20375239
- Slc25a48 (solute carrier family 25, member 48): Slc25a48<em1(IMPC)J>/Slc25a48<em1(IMPC)J> PMID:39111307
- Sln (sarcolipin): Sln<tm1Peri>/Sln<tm1Peri> PMID:22961106
- Thra (thyroid hormone receptor alpha): Thra<tm1Brnt>/Thra<+> PMID:12869545
- Tnfrsf1a (tumor necrosis factor receptor superfamily, member 1a): Tnfrsf1a<tm1Rsie>/Tnfrsf1a<+> PMID:20457915
- Tph2 (tryptophan hydroxylase 2): Tph2<tm1Bdr>/Tph2<tm1Bdr> PMID:19520831
- Tshr (thyroid stimulating hormone receptor): Tshr<hyt>/Tshr<hyt> PMID:18559984
- Tyk2 (tyrosine kinase 2): Tyk2<tm1Shmd>/Tyk2<tm1Shmd> PMID:23217260
- Ucp1 (uncoupling protein 1 (mitochondrial, proton carrier)): Ucp1<tm1Kz>/Ucp1<tm1Kz> PMID:9139827; Ucp1<tm1Kz>/Ucp1<tm1Kz> PMID:11279075
- Zdhhc4 (zinc finger, DHHC domain containing 4): Zdhhc4<em1Smoc>/Zdhhc4<em1Smoc> PMID:30605677

Identifier: MP:0011049
Synonyms: impaired adaptive thermoregulation
Parent terms: is a abnormal adaptive thermogenesis
